# tRNA-dihydrouridine20b synthase activity

Organism: Rattus norvegicus
Source: Gene Ontology annotations
Aspect: molecular function
Evidence codes: IEA electronic annotation

Catalysis of the reaction: a 5,6-dihydrouracil20b in tRNA + NAD(P) = H+ + a uracil20b in tRNA + NAD(P)H.

Genes annotated directly (1):
- Dus4l (dihydrouridine synthase 4-like): enables, IEA

Identifier: GO:0102267
Parent terms: is a tRNA dihydrouridine synthase activity
